Organism: Caenorhabditis elegans
Source: Alliance of Genome Resources disease annotations
Evidence codes: IEA electronic annotation

Associated genes (1):
- C09D4.1 (putative MFS-type transporter C09D4.1): implicated via orthology, IEA based on FLVCR2 (Hsa), Flvcr2 (Mmu)

Disease: proliferative vasculopathy and hydranencephaly-hydrocephaly syndrome
A syndrome characterized by hydranencephaly, glomeruloid vasculopathy of the central nervous system and retinal vessels, diffuse clastic ischemic lesions of the brain stem, basal ganglia, and spinal cord with calcifications, and fetal akinesia with arthrogryposis that has material basis in homozygous or compound heterozygous mutation in the FLVCR2 gene on chromosome 14q24.3.
Identifier: DOID:0111666
Synonyms: cerebral proliferative glomeruloid vasculopathy; encephaloclastic proliferative vasculopathy; EPV; FLVCR2-related condition; Fowler syndrome; Fowler vasculopathy
Parent terms: is a autosomal recessive disease; is a syndrome; is a hydranencephaly
